Organism: Drosophila melanogaster
Source: Gene Ontology annotations
Aspect: biological process
Evidence codes: IBA biological aspect of ancestor; IMP mutant phenotype

Genes annotated directly (6):
- coil (coilin): involved in, IMP PMID:19158395
- msk (moleskin): involved in, IMP PMID:23885126
- Parg (Poly(ADP-ribose) glycohydrolase): involved in, IMP PMID:19229318
- Parp1 (Poly-(ADP-ribose) polymerase 1): involved in, IMP PMID:19229318
- Rbfox1 (RNA-binding Fox protein 1): involved in, IMP PMID:29358748
- WDR79 (WD repeat domain 79): involved in, IMP PMID:24149844; IBA

GO term: Cajal body organization
A process that is carried out at the cellular level which results in the assembly, arrangement of constituent parts, or disassembly of Cajal bodies, nuclear bodies that appear ultrastructurally as a tangle of coiled, electron-dense threads roughly 0.5 micrometers in diameter and are enriched in ribonucleoproteins, and certain general RNA polymerase II transcription factors.
Identifier: GO:0030576
Synonyms: Cajal body organisation
Parent terms: is a nuclear body organization
